# galactosylceramide biosynthetic process

Organism: Sus scrofa
Source: Gene Ontology annotations
Aspect: biological process
Evidence codes: IBA biological aspect of ancestor; IEA electronic annotation

The chemical reactions and pathways resulting in the formation of galactosylceramides, any composed of a ceramide backbone covalently linked to a galactose. The galactose can be sulfated or further elongated with one more monosaccharide often a sialic acid.

Genes annotated directly (2):
- FA2H (fatty acid 2-hydroxylase): involved in, IEA
- GAL3ST1 (galactose-3-O-sulfotransferase 1): involved in, IBA

Identifier: GO:0006682
Synonyms: gala-series glycosphingolipid biosynthesis; galactosylceramide anabolism; galactosylceramide biosynthesis; galactosylceramide formation; galactosylceramide synthesis
Parent terms: is a galactosylceramide metabolic process; is a glycosphingolipid biosynthetic process; is a galactolipid biosynthetic process; is a ceramide biosynthetic process
